Disease: adenylosuccinase lyase deficiency
Species: Drosophila melanogaster
Database: Alliance of Genome Resources disease annotations
Description: An amino acid metabolic disorder that is characterized by microcephaly, aggressive behavior, cerebellar hypoplasia and seizures, has material basis in autosomal recessive inheritance of mutation in the ADSL gene resulting in adenylosuccinate lyase deficiency.
Identifier: DOID:0050762
Synonyms: adenylosuccinase deficiency; adenylosuccinate lyase deficiency; ADSLD; ADSL deficiency; succinylpurinemic autism
Parent terms: is a autistic disorder; is a purine-pyrimidine metabolic disorder; is a amino acid metabolic disorder
Evidence codes: IEA electronic annotation

Associated genes (1):
- Adsl (Adenylosuccinate lyase): implicated via orthology, IEA based on ADSL (Hsa), adsl-1 (Cel)
